Gene set: Decreased Placenta Weight MP:0004921
Species: Mus musculus
Database: Enrichr library MGI Mammalian Phenotype Level 4 2024
Set type: genes associated with a phenotype
Resource: http://www.informatics.jax.org/

Genes (29):
- Ada (adenosine deaminase)
- Adm (adrenomedullin)
- Akt1 (Akt serine/threonine kinase 1)
- Alkbh1 (alkB homolog 1, histone H2A dioxygenase)
- Cbs (cystathionine beta-synthase)
- Celf1 (CUGBP, Elav-like family member 1)
- Fbxw8 (F-box and WD-40 domain protein 8)
- Fos (Fos proto-oncogene, AP-1 transcription factor subunit)
- Gjb5 (gap junction protein, beta 5)
- Grb10 (growth factor receptor bound protein 10)
- Igf2 (insulin-like growth factor 2)
- Igf2bp1 (insulin-like growth factor 2 mRNA binding protein 1)
- Llgl2 (LLGL2 scribble cell polarity complex component)
- Meg3 (maternally expressed 3)
- Mest (mesoderm specific transcript)
- Mir127 (microRNA 127)
- Plk2 (polo like kinase 2)
- Pon3 (paraoxonase 3)
- Pgf (placental growth factor)
- Ptp4a2 (protein tyrosine phosphatase 4a2)
- Raf1 (Raf1 proto-oncogene, serine/threonine kinase)
- Rgcc (regulator of cell cycle)
- Rtl1 (retrotransposon Gaglike 1)
- Slc38a4 (solute carrier family 38, member 4)
- Slc52a3 (solute carrier protein family 52, member 3)
- Ssr3 (signal sequence receptor, gamma)
- Syde1 (synapse defective 1, Rho GTPase, homolog 1 (C. elegans))
- Utf1 (undifferentiated embryonic cell transcription factor 1)
- Wbp11 (WW domain binding protein 11)
